Organism: Mus musculus
Source: MSigDB 2026.2.Mm, GO molecular function

Members (24):
Acadvl Acbd3 Acbd5 Acbd6 Acbd7 Acot7 Dbi Dbil5 Eci2 Eci3 Fabp1 Gcdh Hadha Hmgcl Hnf4a Naa80 Nme1 Pank1 Pank3 Pitpna Pnpla3 Scp2 Soat1 Soat2

Set: GOMF_ACYL_COA_BINDING
acyl-CoA binding
Exact source: GO:0120227
